GO term: regulation of response to oxidative stress
Species: Mus musculus
Database: Gene Ontology annotations
Description: Any process that modulates the frequency, rate or extent of response to oxidative stress.
Identifier: GO:1902882
Parent terms: is a regulation of response to stress
Regulates: regulates response to oxidative stress
Child terms with annotated genes: regulation of cellular response to oxidative stress (34); regulation of response to reactive oxygen species (12); negative regulation of response to oxidative stress (17); positive regulation of response to oxidative stress (6)
Aspect: biological process
Evidence codes: IEA electronic annotation; IMP mutant phenotype; ISO sequence orthology

Genes annotated directly (3):
- Stox1 (storkhead box 1): involved in, IEA; ISO
- Macroh2a1 (macroH2A.1 histone): involved in, IMP PMID:23022728; IEA; ISO
- Prnp (prion protein): involved in, ISO; IEA

Further genes annotated to more specific terms (44):
- Abcd1 (ATP-binding cassette, sub-family D member 1)
- Adcyap1r1 (adenylate cyclase activating polypeptide 1 receptor 1)
- Aifm2 (apoptosis-inducing factor, mitochondrion-associated 2)
- Alox5 (arachidonate 5-lipoxygenase)
- Atox1 (antioxidant 1 copper chaperone)
- Atp7a (ATPase, copper transporting, alpha polypeptide)
- Cd36 (CD36 molecule)
- Dhfr (dihydrofolate reductase)
- Epor (erythropoietin receptor)
- Fads2 (fatty acid desaturase 2)
- Fbln5 (fibulin 5)
- Fut8 (fucosyltransferase 8)
- Gch1 (GTP cyclohydrolase 1)
- Ggt7 (gamma-glutamyltransferase 7)
- Hdac6 (histone deacetylase 6)
- Hspb1 (heat shock protein family B (small) member 1)
- Keap1 (kelch-like ECH-associated protein 1)
- Mapkap1 (mitogen-activated protein kinase associated protein 1)
- Mctp1 (multiple C2 domains, transmembrane 1)
- Meak7 (MTOR associated protein, eak-7 homolog)
- Met (met proto-oncogene, receptor tyrosine kinase)
- Mt1 (metallothionein 1)
- Mt2 (metallothionein 2)
- Ncoa7 (nuclear receptor coactivator 7)
- Nfe2l2 (nuclear factor, erythroid derived 2, like 2)
- Oxr1 (oxidation resistance 1)
- Pink1 (PTEN induced putative kinase 1)
- Pnpla8 (patatin-like phospholipase domain containing 8)
- Prkn (parkin RBR E3 ubiquitin protein ligase)
- Rbx1 (ring-box 1)
- Reg3b (regenerating islet-derived 3 beta)
- Rnf146 (ring finger protein 146)
- Scly (selenocysteine lyase)
- Selenon (selenoprotein N)
- Sesn1 (sestrin 1)
- Sesn2 (sestrin 2)
- Sesn3 (sestrin 3)
- Slc25a14 (solute carrier family 25 (mitochondrial carrier, brain), member 14)
- Slc7a11 (solute carrier family 7 (cationic amino acid transporter, y+ system), member 11)
- Tbc1d24 (TBC1 domain family, member 24)
- Tldc2 (TBC/LysM associated domain containing 2)
- Trpm2 (transient receptor potential cation channel, subfamily M, member 2)
- Tsc1 (TSC complex subunit 1)
- Usp25 (ubiquitin specific peptidase 25)
